microRNA set: GO2000060 positive regulation of protein ubiquitination involved in ubiquitin dependent protein catabolic process
Species: Rattus norvegicus
Database: miEAA, miRWalk GO mature

microRNAs (3):
rno-miR-132-3p rno-miR-21-5p rno-miR-494-3p
